Set: MON
Species: Homo sapiens
Database: Enrichr library DepMap CRISPR GeneDependency CellLines 2023
Set type: genes whose CRISPR knockout reduces the fitness of a cancer cell line
Resource: https://depmap.org/

Genes (625):
ABCD1, ABRAXAS1, ADH5, ADRM1, ADSS2, AGMAT, AHCYL1, AK2, AKIP1, AKIRIN1, ALDOC, AMFR, ANKRD11, ANKRD17, ANKRD49, APOLD1, AQP7, ARF6, ARHGAP11A, ARHGAP17, ARID1A, ARID4B, ARMC10, ARMC5, ARMC6,
ARPC2, ARPP19, ARRDC1, ARSA, ARTN, ASAP1, ASB16, ASF1B, ASNS, ATF5, ATF7IP, ATMIN, ATP11B, ATP1B3, ATP23, ATP5MG, ATP5MGL, AURKAIP1, B9D2, BAP1, BARD1, BAZ1B, BBLN, BCAR3, BCDIN3D,
BCL2L12, BHLHA15, BIRC2, BLTP2, BMPR1A, BOD1, BRAP, BRAT1, BRCA1, C11orf68, C16orf86, C16orf95, C17orf58, C1orf122, C1orf159, C1QBP, CA5A, CAB39, CACNB3, CACYBP, CAD, CALCOCO1, CAND1, CAST, CBX5,
CCDC142, CCDC43, CCDC78, CCDC88B, CCL26, CCND3, CCSAP, CDC14B, CDC42BPG, CDCA3, CDK2AP2, CDK5RAP2, CDK6, CEND1, CENPF, CENPX, CEP295, CHRAC1, CHRNG, CIRSR, CIT, CLPP, COA7, COASY, COIL,
COMMD8, COQ2, COQ7, CORO6, CORO7, COX18, COX19, COX4I1, COX5B, COX6B1, CPD, CPOX, CROCC, CTRB2, CUL2, CWC25, CXXC1, CYB5B, CYC1, CYP27B1, CYS1, DCAF4, DCST1, DCTN1, DDA1,
DDIT3, DDX31, DGKD, DICER1, DLST, DMKN, DNAAF5, DNLZ, DNM1, DOLK, DOLPP1, DPH2, DRG1, DUOXA2, DUSP19, ECM1, EHMT2, EIF4H, EIF5AL1, EIF5B, ELOA, ELOF1, EMC1, EMC4, EMC8,
ENHO, ENTR1, EP300, EPB42, EPC1, EPOP, ERAL1, ERCC6L, ETV3, EXTL2, EZH2, FAAP20, FAM174C, FAM20C, FAM50A, FANCA, FANCD2, FANCF, FANCL, FANCM, FBLIM1, FBXL14, FBXO28, FCN3, FERMT2,
FH, FKBP1A, FKBP4, FNDC10, FOSL1, FOXC2, FOXJ3, FOXL1, FOXO3B, FURIN, FUT1, GABARAP, GAGE12H, GART, GATAD1, GATAD2A, GCN1, GGNBP2, GJC1, GLI1, GLI4, GLMN, GMNN, GNAI3, GNB1,
GNG10, GNG13, GOLGA3, GOLGA6B, GOLGA8M, GOT2, GPIHBP1, GPR132, GPX8, GSDMB, H1-2, H2AC25, H2AC7, H2AC8, H2BC26, H3-3B, H3C11, H3C12, H4C1, H4C2, HAO2, HAP1, HAPLN2, HAPSTR1, HCFC1R1,
HCN2, HDC, HDHD5, HDLBP, HELZ, HEMK2, HES5, HIF1AN, HLA-C, HLX, HMBS, HNRNPA0, HNRNPA2B1, HOXD13, HRAS, HSD17B12, HSF1, HSP90AA1, HSPB9, HUS1, ICMT, IDH3A, IGLON5, IL17D, IMMT,
IMPDH2, INHBE, IPO5, IPPK, IQSEC3, IRX3, ISCA1, ISOC2, ITGAV, ITGB1, IWS1, JMJD6, JUN, KAT2A, KCNK7, KCTD2, KDM5A, KDM5C, KDM8, KIAA1143, KIF18B, KIF2C, KLF16, KLF6, KNTC1,
KRAS, KRTAP4-3, KRTAP9-6, KRTCAP2, LAGE3, LAMC3, LAMTOR4, LARP6, LASP1, LDB1, LENG1, LIAS, LIN7C, LMNA, LMTK1, LRRC37A2, LSM12, MACROH2A1, MAPK15, MAPRE1, MARCHF9, MARVELD3, MBTD1, MDK, MDM2,
MED23, MED24, MEF2D, MEMO1, MET, METTL17, MEX3B, MGAT1, MICOS10, MIEN1, MIIP, MKI67, MMP25, MORC2, MORN1, MPND, MRM2, MRPL1, MRPL15, MRPL23, MRPL44, MRPL48, MRPL58, MRPL9, MRPS35,
MSL1, MT1X, MT2A, MTF1, MTFMT, MTHFD1, MTIF2, MTMR6, MTMR9, MUC20, MUS81, MXD3, MYB, MYBL2, MYO18A, MYO1A, MZT2A, MZT2B, NAA38, NACA2, NACC1, NAPRT, NASP, NCDN, NCLN,
NDUFA13, NDUFA5, NDUFA6, NDUFB4, NDUFS2, NEK9, NEUROG3, NF2, NFE2L2, NFE2L3, NFKBIA, NFKBIE, NKX2-3, NME2, NPEPPS, NPPC, NR0B2, NRAS, NRBP2, NSMCE1, NUBPL, NXT1, OLA1, OR10C1, OR2T2,
OR4D9, OR5K3, OST4, OVCA2, P3H1, PCGF2, PCNX3, PDCD6IP, PDCL, PDE12, PDGFRA, PDPR, PDS5A, PEF1, PFDN4, PFKFB4, PGBDF, PHC1, PHF12, PHF23, PIK3CA, PIN1, PKN2, PLEKHG6, PMM1,
PMVK, PNKP, PNPLA8, POLE3, POT1, PPCS, PPIP5K1, PPM1D, PPM1G, PPM1M, PPT1, PRCC, PRMT2, PROCA1, PRPF39, PRPS1, PRRC2C, PRX, PTCD1, PTK2, PTK6, PTOV1, PTP4A2, PUM1, PXN,
PYM1, QRICH1, QSOX1, RAB34, RAB3A, RAB43, RAB6A, RAB7A, RAF1, RANBP3, RBSN, RCC1L, RETREG3, RFWD3, RHOA, RHOT1, RIC8A, RICTOR, RMC1, RNF14, RNF223, RPIA, RPUSD3, RRAGA, RRAGC,
RRP36, RSRC2, RTRAF, RUSC1, S100A16, SACK1D, SACK1E, SAMD4B, SCAND1, SCO1, SDHAF1, SDHAF2, SDHB, SECISBP2L, SEMA3F, SEPHS1, SETD1B, SETD2, SETDB1, SFMBT1, SGCE, SGPP1, SIGLEC11, SINHCAF, SKI,
SLC16A6, SLC17A9, SLC25A10, SLC25A18, SLC25A22, SLC25A25, SLC25A37, SLC25A38, SLC25A5, SLC38A2, SLC39A10, SLC3A2, SLC4A7, SLC7A1, SLC7A5, SLFNL1, SLX4, SMAD3, SMAD6, SMARCA4, SMARCC2, SMARCD1, SMG9, SMIM29, SMIM7,
SNX17, SOS1, SOX10, SOX17, SP3, SPIRE2, SPNS1, SREK1, SRRM2, SRSF4, SSR2, SSX5, STAG2, STAMBP, STARD7, STAT5A, STK25, STRIP1, STT3B, SUPT3H, SUZ12, SWI5, SYNPO2L, TADA2A, TADA3,
TAF11, TAF1D, TAF3, TAF5L, TAF6L, TAFAZZIN, TBC1D10C, TBC1D13, TBL1XR1, TCERG1, TEDC2, TEFM, TGFBRAP1, THAP12, THAP5, THOC6, THRAP3, TIGD5, TK2, TKT, TLCD1, TMED5, TMEM121B, TMEM165, TMEM230,
TMEM41B, TMEM54, TMSB10, TMX2, TOR2A, TPGS1, TPRKB, TRAF2, TRAPPC13, TRAPPC6A, TRERF1, TRIM28, TRMT6, TSC22D2, TSPAN31, TTC19, TWF1, TXLNA, TYMP, UBE2A, UBE2H, UBE2J2, UBE2O, UBE2Q1, UBE2S,
UBIAD1, UBR5, UCHL5, UCN, UFM1, UGP2, UNC45A, UNC50, UPF3A, UQCC3, UQCR11, UQCRB, UQCRQ, USP1, VCPIP1, VPS16, VPS36, VPS45, VPS52, VPS54, WARS2, WASHC2C, WDR45, WDR83OS, WRAP53,
WWTR1, XXYLT1, XYLT2, YEATS2, YPEL1, YWHAG, ZBTB18, ZBTB22, ZDHHC18, ZEB2, ZFC3H1, ZFP36L2, ZFP91, ZFX, ZNF143, ZNF217, ZNF226, ZNF385A, ZNF511, ZNF580, ZNF593, ZNF692, ZNF839, ZNRD2, ZZZ3
